# maintenance of protein location in nucleus

Organism: Drosophila melanogaster
Source: Gene Ontology annotations
Aspect: biological process
Evidence codes: IMP mutant phenotype

Any process in which a protein is maintained in the nucleus and prevented from moving elsewhere. These include sequestration within the nucleus, protein stabilization to prevent transport elsewhere and the active retrieval of proteins that escape the nucleus.

Genes annotated directly (3):
- ord (orientation disruptor): involved in, IMP PMID:14669021
- Parg (Poly(ADP-ribose) glycohydrolase): involved in, IMP PMID:16219773
- Parp1 (Poly-(ADP-ribose) polymerase 1): involved in, IMP PMID:16219773

Further genes annotated to more specific terms (2):
- mbo (members only)
- Nup214 (Nucleoporin 214kD)

Identifier: GO:0051457
Synonyms: maintenance of nuclear protein localization; maintenance of protein location in cell nucleus
Parent terms: is a maintenance of protein localization in organelle; part of protein localization to nucleus
Child terms with annotated genes: negative regulation of protein export from nucleus (2)
